GO term: late endosome
Species: Schizosaccharomyces pombe
Database: Gene Ontology annotations
Description: A prelysosomal endocytic organelle differentiated from early endosomes by lower lumenal pH and different protein composition. Late endosomes are more spherical than early endosomes and are mostly juxtanuclear, being concentrated near the microtubule organizing center.
Identifier: GO:0005770
Synonyms: prevacuolar compartment
Parent terms: is a endosome
Child terms with annotated genes: multivesicular body (12); late endosome membrane (8); late endosome lumen (1); Mon1-Ccz1 complex (2)
Aspect: cellular component
Evidence codes: IBA biological aspect of ancestor; IDA direct assay; ISO sequence orthology

Genes annotated directly (9):
- vps10 (vacuolar protein sorting receptor vps10): is active in, IDA PMID:31341193
- ypt5 (GTPase Ypt5): is active in, ISO; IBA
- fsv1 (SNARE Stx8): is active in, IDA PMID:14575697
- pep12 (SNARE Pep12): is active in, IDA PMID:21757403
- mug89 (phospholipid-translocating ATPase complex Lem3 family subunit): is active in, ISO
- pib1 (ubiquitin-protein ligase E/phosphatidylinositol(3)-phosphate binding protein): is active in, ISO
- vsl1 (SNARE protein Vam7): is active in, IDA PMID:25378562
- vps55 (protein Vps55): is active in, ISO
- ptn1 (phosphatidylinositol-3,4,5-trisphosphate3-phosphatase Ptn1): is active in, IDA PMID:15249580

Genes annotated directly: is active in, IBA (11):
- btn1 (battenin CLN3 family protein)
- mrl1 (cation-dependent mannose-6-phosphate cargo receptor)
- SPOM_SPAC15A10.06 (CPA1 sodium ion/proton antiporter)
- SPOM_SPAC1F5.03C (FAD-dependent oxidoreductase)
- tda3 (FAD-dependent amino acid oxidase)
- vps15 (serine/threonine protein kinase Vps15)
- vps35 (retromer complex subunit Vps35)
- vps41 (HOPS complex subunit Vps41)
- vps8 (WD repeat-containing protein Vps8)
- ypt7 (GTPase Ypt7)
- ypt71 (GTPase Ypt71)

Further genes annotated to more specific terms (18):
ape2, atg15, aut12, did2, did4, isp6, lap2, lcb4, nbr1, SPOM_SPAC1805.10, sst6, vps20, vps24, vps28, vps32, vps36, vps60, vta1
